# PD085751

Organism: Homo sapiens
Source: Probes & Drugs

Targets (8):
- F10 (coagulation factor X): biochemical pActivity 5.5
- F11 (coagulation factor XI): biochemical pActivity 6.04
- F12 (coagulation factor XII): biochemical pActivity 5.89
- GTF2A1 (general transcription factor IIA subunit 1): biochemical pActivity 4.89
- KLKB1 (kallikrein B1): biochemical pActivity 8.82
- PLAT (plasminogen activator, tissue type): biochemical pActivity 5.19
- PLG (plasminogen): biochemical pActivity 9.22
- PROC (protein C, inactivator of coagulation factors Va and VIIIa): biochemical pActivity 5.77
